Organism: Mus musculus
Source: miEAA, miRTarBase mature

microRNAs (1):
mmu-miR-15a-5p

microRNA set: Apmap
